lip disease
Caenorhabditis elegans, Alliance of Genome Resources disease annotations

A mouth disease located in the lip.

Identifier: DOID:9297
Synonyms: disease of lips; lip diseases
Parent terms: is a mouth disease
Child terms with annotated genes: orofacial cleft (60); cleft lip (18); stomatitis (9)
Evidence codes: IEA electronic annotation

Associated genes (1):
- cki-2 (Cyclin-dependent kinase inhibitor domain-containing protein): marker via orthology, IEA based on CDKN1A (Hsa)

Further genes annotated to more specific terms (66):
acs-19 aptf-1 aptf-2 ben-1 cam-1 cap-2 cdc-42 ceh-33 ceh-43 ceh-53 col-104 col-121 ctl-1 ctl-2 ctl-3 cytb-5.1 daf-4 dbl-1 dsc-1 dve-1 ebp-1 ebp-2 ebp-3 egl-15 F27C1.11
F59C12.3 fkh-6 fln-1 folt-1 grh-1 gst-10 gst-23 hmg-6 hsp-60 jac-1 K07E3.4 let-756 lsd-1 madd-2 mthf-1 nfki-1 nmy-1 nmy-2 pezo-1 phyh-1 prmt-1 rol-1 scl-19 sdn-1 sea-1
sma-6 smo-1 spr-5 spv-1 tbb-1 tbb-4 tbx-33 tbx-43 tbx-9 ufd-1 unc-62 vab-15 Y92H12A.2 yap-1 ZC250.2 ZK550.6
